Disease: Becker Nevus Syndrome
Species: Homo sapiens
Database: Rat Genome Database disease ontology annotations
Identifier: DOID:9000174
Synonyms: BECKER NEVUS, ISOLATED, SOMATIC, MOSAIC
Parent terms: is a syndrome; is a Nevus; is a Skin Neoplasms
Evidence codes: IAGP association of genotype and phenotype

Genes annotated directly (1):
- ACTB (actin beta): IAGP from OMIM; IAGP from ClinVar PMID:25741868; IAGP from ClinVar PMID:32170967; 1 more
